GO term: limb morphogenesis
Species: Macaca mulatta
Database: Gene Ontology annotations
Description: The process in which the anatomical structures of a limb are generated and organized. A limb is a paired appendage of a tetrapod used for locomotion or grasping.
Identifier: GO:0035108
Parent terms: is a appendage morphogenesis; part of limb development
Child terms with annotated genes: embryonic limb morphogenesis (25); post-embryonic limb morphogenesis (1); forelimb morphogenesis (8); hindlimb morphogenesis (6); limb joint morphogenesis (3); limb bud formation (6)
Aspect: biological process
Evidence codes: IEA electronic annotation

Genes annotated directly: involved in, IEA (13):
- CIBAR1 (CBY1 interacting BAR domain containing 1)
- GLI3 (GLI family zinc finger 3)
- IQCE (IQ motif containing E)
- MEGF8 (multiple EGF like domains 8)
- NFIA (nuclear factor I A)
- NPR2 (natriuretic peptide receptor 2)
- PCSK5 (proprotein convertase subtilisin/kexin type 5)
- PRICKLE1 (prickle planar cell polarity protein 1)
- PTCH1 (patched 1)
- SALL3 (spalt like transcription factor 3)
- TBX4 (T-box transcription factor 4)
- VPS54 (VPS54 subunit of GARP complex)
- ZIC3 (Zic family member 3)

Further genes annotated to more specific terms (30):
- AFF3 (ALF transcription elongation factor 3)
- CACNA1C (calcium voltage-gated channel subunit alpha1 C)
- COL2A1 (collagen type II alpha 1 chain)
- CTNNB1 (catenin beta 1)
- ECE1 (endothelin converting enzyme 1)
- HDAC1 (histone deacetylase 1)
- INTU (inturned planar cell polarity protein)
- MAP3K20 (mitogen-activated protein kinase kinase kinase 20)
- MSX1 (msh homeobox 1)
- NIPBL (NIPBL cohesin loading factor)
- NOG (noggin)
- OSR1 (odd-skipped related transcription factor 1)
- PITX1 (paired like homeodomain 1)
- PLXNA2 (plexin A2)
- SALL1 (spalt like transcription factor 1)
- SEMA3C (semaphorin 3C)
- SHH (sonic hedgehog signaling molecule)
- SOX9 (SRY-box transcription factor 9)
- SP9 (Sp9 transcription factor)
- SULF1 (sulfatase 1)
- TBX2 (T-box transcription factor 2)
- TBX3 (T-box transcription factor 3)
- TBX5 (T-box transcription factor 5)
- TFAP2B (transcription factor AP-2 beta)
- TGFB2 (transforming growth factor beta 2)
- TMEM107 (transmembrane protein 107)
- WDPCP (WD repeat containing planar cell polarity effector)
- WNT3 (Wnt family member 3)
- WNT7A (Wnt family member 7A)
- ZNF219 (zinc finger protein 219)
